Organism: Homo sapiens
Source: ChEA3 tissue library, innate immunity
Content: genes co-expressed with the factor in samples of this tissue

Co-expressed genes (300):
NFKBIZ, NLRP3, OTUD1, OR2B11, NFKBIA, PDE4B, TNFAIP3, IMPDH1P10, CHMP4BP1, CTC-273B12.7, SAMSN1, ZNF267, GARIN4, DSE, CTSLP8, KLF6, STX11, TIPARP, RIPK2, CSRNP1, RP11-153M7.1, CWC25, CFLAR, PTGES3P1, AC009950.1,
LCP2, PTGER4, TANK, ETS2, IER5, PNRC1, PTGER2, GPR183, ZNFX1, AEBP2, RUNX1, PPP1R15B, ACOT9, ELF4, RASGEF1B, TAGAP, AC009302.2, REL, RP11-762I7.5, IRF1, HBP1, CYLD, NFIL3, SRGN, SERPINB9,
ZFP36, KLF9, BAZ1A, ATF3, CASP4, LAP3, FRMD7, B2M, TCHH, TNFAIP8, HLA-L, GIMAP5, TBK1, NFKB1, RFFL, MAP3K8, GBP2, NFE2L2, AHR, UBE2D3, TMEM123, DCP1A, NAMPT, EPSTI1, WBP11,
RNF19B, ACRBP, IL10RA, TRIM26, PLEKHG2, HMGN1P18, CD83, C5orf58, ABI1, COQ10B, ZBTB43, RP11-275I14.2, LRRFIP2, EDEM1, ZNF410, CYTH1, MXD1, ARL5B, TKTL2, POLR1F, AFG2B, SLC9A8, HES1, PTPN2, BACH1,
PLAGL1, SUSD6, PLSCR1, DYSF, ZC3H12A, GADD45B, BTG1, ZNF394, TNFRSF9, N4BP1, UBC, THAP2, IRAK2, RHBDF2, MAFF, RP11-793H13.12, ETV6, B4GALT1, HMGB3P4, GORAB, PPP1R15A, DNTTIP2, SLC41A2, RELA, DUSP10,
PSTPIP2, KLF10, BTN2A1, SP100, VRK2, RP2, IKBKGP1, SNX9, PATL1, PHACTR2, EREG, FAS, CASP7, PLEK, LYN, IL4R, CYRIA, PIM3, CCNL1, DHX8, ITGB1P1, CREM, KDM7A, PLAAT4, RBM7,
CD274, ZNF350, BIRC2, TLDC2, PRKCH, STARD8, GBP5, GLULP5, IRF2, FHAD1, DDX60L, ETV3, XAF1, RP11-632K21.7, PDCD10, SP140L, ERO1B, NFKB2, IER3, CGAS, CALHM6, OSER1, SAV1, NAPA, HIF1A,
XBP1, JUNB, ATF6, RAP2C, ELF1, DTX3L, CMAHP, STAT3, PPTC7, TENT2, IFIT1P1, ARL8B, RAPGEF2, PRXL2C, FLVCR2, SBNO2, CCR5, CASP1, TICAM1, SMURF1, TGIF1, RBM22, GPR132, JOSD1, HUS1,
MTF1, RNF144B, APOL6, AC006449.1, AC006449.2, RASSF5, TP53BP2, CYSLTR2, ADGRE5, NDEL1, NONOP2, BCL6, DNAJB6, ABRAXAS2, GBP1, PTPN1, MB21D2, TRAF6, ST8SIA4, DENND4A, WDR20, TRAF1, CDC42SE1, IFIH1, ZNF331,
CMPK2, PIGA, PTGS2, NMI, ABL2, FOSL2, MEFV, IL1R1, SIK3, PSEN1, GBP3, TMEM88, PRKAG2, PHF11, RP11-170L3.2, TAB2, AAR2, ELK1, UBE2Z, WBP4, NSUN3, GOLGA8H, UBE2L6, PARP14, HIVEP2,
LL0XNC01-39B3.1, TMEM106A, ICAM1, NR4A2, CD86, TFG, MCTP1, SIAH2, GCH1, BMAL1, BCL7B, NUP62, FKRP, RP11-8H2.1, CDKN1A, PPP1R11, ANKLE2, SMTNL1, SOCS3, RBBP8, TDRD7, RABGEF1, OR5AP2, TBC1D17, USP15,
IFNAR2, FBXL12, SNAI1, PPP3CC, NR4A3, TJP2, JAK2, PRPF3, SAT1, DCUN1D3, PPP4R1L, HLA-C, PCGF5, SOD2, MX2, RGL1, GAB2, DUSP5, ELOVL7, RNF213, RP11-611O2.3, MGAT2, IL2RA, RP11-438J1.1, HLA-E

Transcription factor: PRDM1 (PR/SET domain 1)
